Organism: Caenorhabditis elegans
Source: Gene Ontology annotations
Aspect: biological process
Evidence codes: IBA biological aspect of ancestor; IEA electronic annotation

Genes annotated directly (3):
- hxk-2 (Phosphotransferase): involved in, IEA; IBA
- hxk-1 (Phosphotransferase): involved in, IEA; IBA
- hxk-3 (Phosphotransferase): involved in, IEA; IBA

Further genes annotated to more specific terms (3):
pck-1, pck-3, pck-2

GO term: intracellular glucose homeostasis
A homeostatic process involved in the maintenance of a steady state level of glucose within a cell.
Identifier: GO:0001678
Synonyms: cell glucose homeostasis; cellular glucose homeostasis
Parent terms: is a glucose homeostasis; is a intracellular chemical homeostasis
Child terms with annotated genes: cellular response to glucose stimulus (3)
